Disease: autosomal recessive distal hereditary motor neuronopathy 10
Species: Caenorhabditis elegans
Database: Alliance of Genome Resources disease annotations
Description: An autosomal recessive distal hereditary motor neuronopathy characterized by distal muscle weakness and atrophy predominantly affecting the lower limbs and resulting in gait abnormalities and that has material basis in homozygous or compound heterozygous mutation in the VRK1 gene on chromosome 14q32.
Identifier: DOID:0081429
Synonyms: distal hereditary motor neuropathy, autosomal recessive 10; HMNR10; VRK1-related motor neuron disease
Parent terms: is a autosomal recessive distal hereditary motor neuronopathy
Evidence codes: IEA electronic annotation

Associated genes (1):
- vrk-1 (Serine/threonine-protein kinase VRK1): implicated via orthology, IEA based on VRK1 (Hsa)
